Gene list: Disease Progression
Species: Homo sapiens
Database: Harmonizome dataset HuGE Navigator Gene-Phenotype Associations
Set type: phenotype
Association: gene-phenotype associations by automated GWAS curation
Measurement: genetic association by text-mining

Genes (2157):
A2M, A4GALT, AADAT, AARS2, AASS, ABAT, ABCA1, ABCA4, ABCA7, ABCA9, ABCB1, ABCB10, ABCB11, ABCB4, ABCB6, ABCB8, ABCC1, ABCC12, ABCC2, ABCC8, ABCD2, ABCD3, ABCF2, ABCG2, ABHD10,
ABHD11, ABHD16A, ABL1, ABO, ACAA1, ACAA2, ACACA, ACACB, ACAD10, ACAD11, ACAD8, ACAD9, ACADL, ACADM, ACADS, ACADSB, ACAT1, ACAT2, ACE, ACE2, ACKR1, ACLY, ACO1, ACO2, ACOT13,
ACOT2, ACOX3, ACP6, ACSF2, ACSF3, ACSL1, ACSL5, ACSM1, ACSM2A, ACSM3, ACSM4, ACSM5, ACSS1, ACTN4, ACVR1, ACYP2, ADA, ADAM10, ADAM12, ADAM33, ADAMTS13, ADAMTSL3, ADCK1, ADCK2, ADCK5,
ADD1, ADH1B, ADHFE1, ADIPOQ, ADIPOR1, ADIPOR2, ADM, ADO, ADRA2A, ADRA2C, ADRB1, ADRB2, ADRB3, ADSL, AFF3, AFG1L, AFG3L2, AGAP2, AGBL5, AGER, AGK, AGMAT, AGO3, AGPAT5, AGPS,
AGR2, AGT, AGTR1, AGTR2, AGXT, AGXT2, AIFM2, AIFM3, AIRE, AK2, AK3, AKAP1, AKAP10, AKR1B1, AKR1B10, AKR1B15, AKR1C3, AKR7A2, AKT1, AKT2, ALAS1, ALCAM, ALDH18A1, ALDH1B1, ALDH1L1,
ALDH1L2, ALDH2, ALDH3A2, ALDH4A1, ALDH5A1, ALDH6A1, ALDH7A1, ALDH9A1, ALDOB, ALK, ALKBH8, ALOX5, ALOX5AP, ALPK1, AMACR, AMT, ANGPT2, ANKRD26, ANKRD30A, ANKRD6, ANKRD9, ANXA3, AP1B1, AP2M1, AP3S2,
APC, APEX1, APLN, APLNR, APOA1, APOA4, APOA5, APOB, APOBEC3G, APOC1, APOC2, APOC4, APOD, APOE, APOH, APOL1, APP, AQP2, AR, ARAP1, ARF1, ARG2, ARGLU1, ARHGAP24, ARHGAP32,
ARHGAP44, ARHGEF12, ARHGEF19, ARID5B, ARMC1, ARMC10, ARMS2, ARPC1A, ARPP21, AS3MT, ASAH2, ASPN, ASXL1, ASXL2, ATAD1, ATAD3A, ATAD3B, ATF6, ATG12, ATG16L1, ATG16L2, ATG7, ATIC, ATL1, ATM,
ATP10D, ATP5F1A, ATP5F1C, ATP5F1E, ATP5IF1, ATP5MC1, ATP5MC2, ATP5MC3, ATP5ME, ATP5MF, ATP5MG, ATP5PB, ATP5PD, ATP5PF, ATP5PO, ATP6V0A1, ATPAF1, ATPAF2, ATXN1, ATXN2, ATXN3, ATXN8OS, AUH, AURKA, AURKAIP1,
AZIN1, B3GNT2, BAD, BAG6, BAHD1, BAK1, BAMBI, BAX, BBOX1, BCAT1, BCAT2, BCHE, BCKDHA, BCKDHB, BCKDK, BCL2, BCL2L1, BCL2L11, BCL2L13, BCL9, BCS1L, BDH1, BDKRB1, BDKRB2, BDNF,
BID, BIK, BIN1, BIRC5, BLK, BLOC1S1, BMP2, BMP5, BMP8B, BMPR1A, BNC2, BOLA1, BPHL, BRAF, BRCA1, BRCA2, BRD2, BRINP2, BRIP1, BSCL2, BSN, BST2, BTNL2, C1QBP, C1QTNF6,
C2, C2orf76, C3, C3orf18, C4orf33, C5, C9orf72, CA5A, CABIN1, CACNA1A, CACNG1, CAPG, CAPN3, CAPN6, CARD16, CARD8, CARINH, CARMIL1, CARS2, CASP1, CASP10, CASP3, CASP6, CASP7, CASP8,
CASP9, CASR, CAT, CAV2, CBL, CBLB, CBR4, CBX7, CCDC134, CCDC136, CCDC51, CCDC90B, CCL11, CCL19, CCL2, CCL21, CCL3L1, CCL4L2, CCL5, CCL7, CCN2, CCN3, CCND1, CCNE1, CCNT1,
CCNY, CCR1, CCR2, CCR3, CCR5, CCR6, CCR7, CCR8, CCRL2, CCT7, CD14, CD209, CD226, CD24, CD247, CD28, CD2AP, CD34, CD36, CD38, CD4, CD40, CD40LG, CD47, CD5,
CD80, CD83, CD86, CDA, CDC45, CDH1, CDK2, CDK6, CDKAL1, CDKN1A, CDKN1B, CDKN2A, CDKN2C, CEBPA, CEL, CERK, CES2, CETP, CFB, CFD, CFH, CFHR1, CFHR4, CFHR5, CFI,
CFTR, CHAT, CHCHD1, CHCHD10, CHCHD2, CHCHD2P8, CHCHD3, CHCHD4, CHCHD7, CHDH, CHI3L1, CHM, CHRNA3, CHRNA5, CHRNA6, CHRNA7, CHRNB3, CHUK, CILP, CISD1, CKMT1A, CKMT1B, CKMT2, CLCNKB, CLDND1,
CLEC16A, CLEC3B, CLIC4, CLN3, CLNS1A, CLPB, CLPP, CLPX, CLSTN2, CLU, CLYBL, CMA1, CMC1, CMPK1, CNDP1, CNMD, CNR1, CNR2, CNTLN, COA6, COA8, COG2, COG3, COG4, COL11A1,
COL13A1, COL18A1, COL4A3, COL4A4, COL4A5, COL6A1, COL8A1, COMT, COMTD1, COQ10A, COQ10B, COQ2, COQ3, COQ4, COQ5, COQ6, COQ7, COQ8A, COQ8B, COQ9, COX10, COX11, COX14, COX15, COX16,
COX17, COX18, COX20, COX4I1, COX4I2, COX5A, COX5B, COX6A1, COX6B1, COX6C, COX7A1, COX7A2, COX7A2L, COX8A, COX8C, COXFA4, COXFA4L3, CPA4, CPE, CPN1, CPOX, CPS1, CPT1A, CPT1B, CPT1C,
CPT2, CR1, CRACD, CRACR2A, CRAT, CRIPAK, CRLS1, CROT, CRP, CRTC2, CRTC3, CRY1, CS, CSF1, CSF2, CSF3R, CSPP1, CST3, CTBP2, CTDP1, CTLA4, CTNNB1, CTU1, CUBN, CUL5,
CX3CL1, CX3CR1, CXCL1, CXCL10, CXCL12, CXCL8, CXCR1, CXCR2, CXCR4, CXCR6, CYB5B, CYB5R1, CYB5R2, CYBA, CYC1, CYCS, CYLC1, CYP11A1, CYP11B1, CYP11B2, CYP17A1, CYP19A1, CYP1A1, CYP1B1, CYP24A1,
CYP27A1, CYP27B1, CYP2A6, CYP2B6, CYP2C19, CYP2C9, CYP2D6, CYP2E1, CYP2J2, CYP2R1, CYP3A4, CYP3A43, CYP3A5, CYP46A1, CYP4A11, CYP4V2, CYP7A1, DAB2IP, DACT2, DAOA, DAP3, DARS2, DBT, DCAF5, DCAKD,
DCBLD2, DCN, DCTD, DDAH1, DDAH2, DDIT3, DDIT4, DDOST, DDR1, DDX10, DDX20, DDX28, DDX39B, DDX3X, DDX5, DDX53, DDX55, DECR1, DEF6, DEFB1, DEGS1, DELE1, DEPDC5, DEPP1, DGCR8,
DGLUCY, DGUOK, DHCR7, DHFR, DHODH, DHRS1, DHRS4, DHTKD1, DHX29, DHX33, DIABLO, DIMT1, DLAT, DLD, DLG5, DLST, DMAC2, DMAC2L, DMBT1, DMD, DMGDH, DMPK, DMXL1, DNAH11, DNAJA3,
DNAJB1, DNAJC11, DNAJC15, DNAJC27, DNAJC30, DNAJC4, DNAL1, DNMT3A, DNMT3B, DOK6, DPM1, DPYD, DRD2, DRD4, DRD5, DRG2, DROSHA, DTNB, DTNBP1, DUS2, DUSP26, DUT, DYRK2, DYSF, EARS2,
ECE1, ECH1, ECHDC3, ECHS1, ECI2, ECSIT, EDN1, EDNRA, EDNRB, EEFSEC, EFHC2, EFHD1, EGF, EGFR, EHBP1, EHHADH, EIF3H, ELAC1, ELAC2, ELMO1, ELN, ELOA, EMC2, EMSY, ENDOG,
ENPP1, ENPP2, ENPP5, EPCAM, EPHA3, EPHA7, EPHB1, EPHB4, EPHB6, EPHX2, EPS8, ERAP1, ERBB2, ERBB3, ERCC1, ERCC2, ERCC3, ERCC4, ERCC5, ERCC6, ERI2, ERP27, ESPL1, ESR1, ESR2,
ETF1, ETFA, ETFB, ETFDH, ETFRF1, ETHE1, EXO1, EXOC3L2, EXOG, EXOSC3, EXOSC5, EZH2, F12, F13A1, F13B, F2, F5, F7, F8, FAF1, FAHD1, FAM13A, FAM162A, FAM228B, FAM50B,
FAM76B, FANCA, FARS2, FARSB, FAS, FASLG, FASN, FASTK, FASTKD2, FASTKD4, FBH1, FBLN5, FBN1, FBXO21, FBXW11, FBXW7, FCAR, FCER2, FCGR1A, FCGR2A, FCGR2B, FCGR3A, FCGR3B, FCRL3, FDPS,
FDX1, FDX2, FDXR, FECH, FER1L6, FGA, FGB, FGD6, FGFR2, FGFR3, FGFR4, FGL1, FH, FHL3, FHL5, FIS1, FITM2, FKBP8, FLG, FLII, FLJ46026, FLJ90680, FLT1, FLT3, FMC1,
FMR1, FNTA, FOLH1, FOXN1, FOXP3, FOXRED1, FPGS, FSIP2, FTH1, FTMT, FURIN, FUT2, FXN, GABARAP, GAD1, GALC, GAPVD1, GARS1, GATA2, GATB, GATC, GATD3, GATM, GBA1, GC,
GCAT, GCDH, GCK, GCKR, GCLM, GDF5, GEMIN2, GEMIN4, GFER, GFM1, GFM2, GGH, GGT1, GHITM, GHRL, GJA4, GJB2, GJB6, GK2, GLDC, GLO1, GLOD4, GLRX, GLRX2, GLRX5,
GLS, GLS2, GLUD1, GLYAT, GML, GMPPB, GNAS, GNB3, GNB4, GNG5, GOLPH3, GOSR2, GOT2, GP1BA, GP6, GPAM, GPANK1, GPC5, GPD2, GPER1, GPLD1, GPT2, GPX1, GPX4, GPX6,
GRAP2, GRIN1, GRIN2A, GRIN2B, GRPEL1, GRPEL2, GRSF1, GRTP1, GSK3B, GSR, GSTM1, GSTM3, GSTO1, GSTO2, GSTP1, GSTT1, GTF2E1, GTPBP3, GTPBP8, GUF1, GYS1, GZMB, H3-3A, HABP2, HADH,
HADHA, HADHB, HAGH, HAMP, HAO2, HARS2, HAVCR1, HBB, HCP5, HDDC2, HDHD5, HEATR1, HEMK1, HERC2, HFE, HGF, HGS, HHIP, HIBADH, HIBCH, HIF1A, HIGD1A, HIGD2A, HINT2, HIP1R,
HIPK4, HK1, HK2, HK3, HLA-A, HLA-B, HLA-C, HLA-DMA, HLA-DMB, HLA-DPB1, HLA-DQA1, HLA-DQB1, HLA-DRA, HLA-DRB1, HLA-G, HLA-W, HMGB1, HMGCL, HMGCR, HMGCS2, HMOX1, HNF1A, HNF1B, HNF4A, HNMT,
HNRNPF, HOGA1, HOXB13, HP, HPN-AS1, HRAS, HRC, HSCB, HSD11B1, HSD17B1, HSD17B12, HSD17B2, HSD17B3, HSD17B4, HSD17B8, HSD3B1, HSDL1, HSDL2, HSPA1A, HSPA1B, HSPA1L, HSPA5, HSPA9, HSPB7, HSPD1,
HSPE1, HSPG2, HTATSF1, HTR1A, HTR1B, HTR2A, HTRA1, HTRA2, HTT, HUWE1, IARS2, IBA57, IBD5, ICAM1, ICOS, IDE, IDH1, IDH2, IDH3A, IDH3B, IDI1, IFI27, IFIH1, IFNAR1, IFNAR2,
IFNG, IFNGR1, IFNGR2, IFNL3, IFNL4, IGF1, IGF1R, IGF2BP2, IGFBP3, IGHMBP2, IGHV1OR21-1, IKBKG, IL10, IL10RA, IL11RA, IL12A, IL12B, IL12RB1, IL13, IL15, IL16, IL17A, IL17F, IL18, IL18R1,
IL18RAP, IL19, IL1A, IL1B, IL1R1, IL1R2, IL1RN, IL2, IL20, IL21, IL23R, IL2RA, IL2RB, IL33R, IL4, IL4R, IL6, IL6R, IL6ST, IL7, IL7R, IMMP2L, IMMT, IMPDH2, INF2,
INHBC, INPP5D, INS, INSIG1, INSR, INTS7, IQCE, IQUB, IREB2, IRF1, IRF3, IRF4, IRF5, IRF7, IRGM, IRS1, IRS2, ISCA1, ISCA1P1, ISCA2, ISCU, ITGA2, ITGA2B, ITGA3, ITGA8,
ITGAV, ITGB1, ITGB2, ITGB3, ITGB5, ITPA, ITPKA, IVD, JAK1, JAK2, JAK3, JAZF1, JMJD1C, KARS1, KAT2A, KBTBD7, KCNH2, KCNIP3, KCNJ11, KCNK9, KCNMB1, KCNQ1, KDM4D, KDM7A, KDR,
KEAP1, KEL, KGD4, KIF1B, KIF3C, KIF5A, KIR2DL1, KIR2DL2, KIR2DL3, KIR2DL4, KIR2DL5A, KIR2DP1, KIR2DS1, KIR2DS2, KIR2DS3, KIR2DS4, KIR2DS5, KIR3DL1, KIR3DL2, KIR3DL3, KIR3DS1, KIRREL1, KIT, KL, KLC1,
KLHDC2, KLHL1, KLK15, KLK2, KLK3, KLK4, KLRA1P, KLRC4, KMT2A, KMT2C, KMT5B, KRAS, KRT1, KRT18, KRT19, KRT5, KRT8, KTN1, KYAT3, KYNU, L1CAM, L2HGDH, LACC1, LACTB, LACTB2,
LAMA2, LAMB2, LAMTOR5, LAP3, LAPTM4B, LAPTM5, LARS1, LARS2, LCP2, LCT, LDHA, LDHAL6B, LDHB, LDHD, LDLR, LEFTY1, LEP, LEPR, LETM1, LETMD1, LIAS, LILRA4, LILRB1, LIMD1, LINC-PINT,
LIPC, LIPT1, LIPT2, LMO1, LMO2, LMO3, LMO4, LMTK2, LNX2, LOC400867, LOC727947, LONP1, LPIN1, LPL, LRIF1, LRP1, LRP2, LRP4, LRP6, LRPPRC, LRRC8D, LRRK2, LSM3, LTA, LTBP1,
LTBP2, LTBP3, LTBP4, LTC4S, LTF, LY6D, LYPD4, LYRM1, LYRM4, LYRM7, MAIP1, MAOA, MAOB, MAP4, MAPK8IP1, MAPT, MARS1, MARS2, MASP2, MAT2B, MATN3, MAVS, MBL1P, MBL2, MBP,
MC4R, MCAT, MCCC1, MCCC2, MCEE, MCU, MCUR1, MDH1, MDH2, MDM2, MDM4, MDN1, ME1, ME2, ME3, MECP2, MECR, MED14, MED28, MED4, MED6, MED7, MEFV, MET, METAP1D,
METTL17, MFN1, MFN2, MGAT1, MGAT5, MGME1, MGMT, MGP, MIAT, MICA, MICB, MICOS10, MICU1, MICU2, MID1IP1, MIEF1, MIF, MIMS1, MIPEP, MIR100, MIR1207, MIR146A, MIR196A2, MIR219A1, MIR26A1,
MIR27A, MIR423, MIR604, MIX23, MKRN2, MLEC, MLH1, MLYCD, MMAB, MMACHC, MMADHC, MMD, MMEL1, MMP1, MMP10, MMP11, MMP12, MMP13, MMP14, MMP15, MMP16, MMP17, MMP2, MMP21, MMP24,
MMP25, MMP3, MMP7, MMP8, MMP9, MMUT, MN1, MND1, MOBP, MOK, MOS, MPC1, MPC2, MPHOSPH6, MPL, MPO, MPST, MPV17, MPV17L2, MR1, MRM1, MRM2, MRM3, MRPL1, MRPL10,
MRPL12, MRPL13, MRPL14, MRPL15, MRPL16, MRPL17, MRPL18, MRPL19, MRPL2, MRPL20, MRPL21, MRPL22, MRPL23, MRPL24, MRPL27, MRPL28, MRPL3, MRPL30, MRPL32, MRPL33, MRPL34, MRPL35, MRPL36, MRPL37, MRPL39,
MRPL4, MRPL40, MRPL41, MRPL42, MRPL43, MRPL44, MRPL45, MRPL46, MRPL47, MRPL48, MRPL49, MRPL50, MRPL51, MRPL52, MRPL54, MRPL55, MRPL57, MRPL58, MRPL9, MRPS10, MRPS11, MRPS12, MRPS14, MRPS15, MRPS16,
MRPS17, MRPS18A, MRPS18B, MRPS18C, MRPS2, MRPS21, MRPS22, MRPS23, MRPS24, MRPS25, MRPS26, MRPS27, MRPS28, MRPS30, MRPS31, MRPS33, MRPS34, MRPS35, MRPS6, MRPS7, MRPS9, MRRF, MRS2, MS4A4E, MS4A6A,
MSH6, MSMB, MSRA, MSRB2, MT-CO1, MT-CO2, MT-ND1, MT-TF, MT-TK, MT-TS1, MTARC1, MTARC2, MTCH1, MTCH2, MTERF1, MTERF2, MTERF3, MTFMT, MTFP1, MTFR1, MTG1, MTG2, MTHFD1, MTHFD1L, MTHFD2,
MTHFD2L, MTHFR, MTHFS, MTIF2, MTIF3, MTNR1B, MTO1, MTOR, MTPAP, MTR, MTRES1, MTRF1, MTRF1L, MTRR, MTTP, MTX1, MTX2, MUC1, MUC2, MUC20, MUC5B, MUC6, MUL1, MUTYH, MX1,
MYBPC3, MYC, MYCL, MYD88, MYG1, MYH7, MYH9, MYL10, MYNN, MYO7A, NADSYN1, NAGS, NARS1, NARS2, NAT2, NAXD, NAXE, NBN, NCOA3, NCOA4, NCOR2, NDP, NDUFA10, NDUFA12, NDUFA13,
NDUFA2, NDUFA3, NDUFA5, NDUFA6, NDUFA7, NDUFA8, NDUFA9, NDUFAB1, NDUFAF1, NDUFAF2, NDUFAF3, NDUFAF4, NDUFAF6, NDUFAF7, NDUFB10, NDUFB2, NDUFB3, NDUFB4, NDUFB5, NDUFB6, NDUFB7, NDUFB9, NDUFC2, NDUFS1, NDUFS2,
NDUFS3, NDUFS4, NDUFS5, NDUFS6, NDUFS7, NDUFS8, NDUFV1, NDUFV2, NDUFV3, NECTIN2, NEIL1, NEIL2, NELFE, NELL1, NEUROG3, NF2, NFE2L2, NFKB1, NFKBIA, NFKBIE, NFKBIL1, NFS1, NFU1, NFXL1, NGLY1,
NIF3L1, NIPA1, NIPSNAP1, NIPSNAP2, NIPSNAP3A, NIPSNAP3B, NIT1, NKX2-3, NLN, NLRP1, NLRP3, NLRX1, NME1, NME1-NME2, NME2, NME3, NME4, NME6, NMT1, NNT, NOA1, NOD1, NOD2, NOS1, NOS2,
NOS3, NOTCH1, NOTCH3, NOTCH4, NPHS1, NPHS2, NPM1, NPPA, NPY, NQO1, NQO2, NR0B2, NR1H3, NR1H4, NR3C1, NRAS, NRDC, NRXN1, NSMCE2, NT5C, NT5C3A, NT5M, NTF3, NTHL1, NUBPL,
NUDT13, NUDT19, NUDT2, NUDT8, NUP107, NUP133, NUP153, NUP155, NUP160, NUP85, OAS1, OAT, OCIAD1, ODAD2, OGDH, OGDHL, OGG1, OLIG3, OLR1, OMA1, OPA1, OPA3, OPN1LW, OPRM1, OPTN,
OR12D3, OR14J1, OR2B6, OR5V1, ORMDL3, OSGEPL1, OSMR, OTUD3, OXA1L, OXCT1, OXLD1, OXNAD1, OXR1, OXSM, P2RX7, PACRG, PADI4, PAK5, PAM16, PANK1, PANK2, PARD3B, PARK7, PARL, PARP1,
PARS2, PC, PCARE, PCBD2, PCCA, PCCB, PCDH1, PCDH11X, PCGF2, PCK2, PCMTD1, PCNA, PCSK1, PDCD1, PDE12, PDE2A, PDE5A, PDE7B, PDGFB, PDGFD, PDGFRA, PDHA2, PDHB, PDHX, PDIA6,
PDK1, PDK2, PDK4, PDP1, PDP2, PDPR, PDSS1, PDSS2, PDZK1, PECAM1, PEX11B, PGR, PGS1, PHB1, PHB2, PHC1, PHF12, PHF3, PHYH, PHYHIPL, PHYKPL, PICALM, PIGH, PIGK, PIGY,
PIK3CA, PINK1, PIP4K2C, PIP5K1C, PISD, PITRM1, PKD1L2, PKD2, PKHD1, PLA2G15, PLA2R1, PLCB3, PLCE1, PLD4, PLEKHA3, PLEKHA7, PLGRKT, PLN, PLOD3, PLP1, PM20D1, PMPCA, PMPCB, PMS1, PNKD,
PNP, PNPLA3, PNPT1, PNRC1, POLB, POLDIP2, POLG, POLG2, POLR2A, POLR3A, POLR3F, POLRMT, PON1, PON2, POSTN, POU1F1, POU2F1, POU5F1B, PPA2, PPARA, PPARD, PPARG, PPARGC1A, PPIA, PPIB,
PPIF, PPM1K, PPOX, PPP1R3A, PPP2R1A, PPP2R2A, PPP2R2B, PPP3R1, PPTC7, PRDM1, PRDM14, PRDM7, PRDX1, PRDX3, PRDX5, PRDX6, PRELID1, PRELID2, PRELID3A, PRELID3B, PRF1, PRICKLE4, PRKAA2, PRKAG3, PRKCB,
PRKCQ, PRKN, PRKX, PRL, PRMT6, PRNP, PRODH, PRODH2, PROX1, PRP4K, PRR23E, PRR5L, PRRC2A, PRSS35, PRXL2A, PSCA, PSD3, PSEN1, PSIP1, PSMB8, PSMB9, PSME2, PSORS1C1, PSTK, PTAFR,
PTCD2, PTCD3, PTEN, PTGES2, PTGR2, PTGS2, PTH, PTPA, PTPN11, PTPN2, PTPN22, PTRH1, PTRH2, PTS, PURA, PWAR1, PZP, QDPR, QRSL1, RAB11A, RAB11B, RAB11FIP5, RAB1B, RAB24, RAB28,
RAB2A, RAB32, RAB35, RAB3D, RAB4B, RAB5IF, RAB6A, RAB6B, RAB6C, RAB8B, RABEPK, RAC1, RAD51, RAD51B, RAD54B, RAN, RANBP1, RANBP2, RAP1B, RAPGEF1, RARS1, RARS2, RASSF1, RB1, RBM17,
RDH13, RDH14, RECK, RECQL4, REG4, REL, RELA, RET, RETN, REXO2, RFC1, RFK, RGP1, RGS4, RGS5, RHOA, RHOT1, RHOT2, RIDA, RILP, RIMS4, RIPK1, RIPOR3, RMDN1, RMDN3,
RMND1, RNASEH1, RNASEL, RNF170, RNF26, RNF39, RNR2, ROBO1, ROMO1, RPL10A, RPL11, RPL32P3, RPL34, RPL35A, RPS14, RPS19, RPS6KA6, RPTN, RPTOR, RPUSD4, RRAGB, RREB1, RRM1, RRP1B, RSAD1,
RSL1D1, RTEL1, RTN2, RTN4IP1, RUNX1, RUSC2, RXRG, SAMM50, SARDH, SARS1, SARS2, SCAF4, SCCPDH, SCFD1, SCGB1A1, SCN5A, SCO1, SCP2, SDC1, SDHA, SDHAF2, SDHAF3, SDHAF4, SDHB, SDHC,
SDHD, SDS, SDSL, SEC14L1, SEC23B, SECISBP2, SELE, SELENOK, SELL, SELP, SEPTIN4, SERHL2, SERPINA1, SERPINA3, SERPINB7, SERPINE1, SESTD1, SETBP1, SF3B1, SFT2D1, SFXN1, SFXN2, SFXN3, SFXN4, SFXN5,
SGK1, SGPP2, SH2B3, SHANK3, SHMT1, SHMT2, SIRT3, SIRT5, SKP2, SLC11A1, SLC14A1, SLC16A1, SLC16A9, SLC17A1, SLC19A1, SLC22A1, SLC22A11, SLC22A12, SLC22A23, SLC22A3, SLC22A4, SLC22A5, SLC25A1, SLC25A10, SLC25A11,
SLC25A12, SLC25A13, SLC25A15, SLC25A16, SLC25A18, SLC25A19, SLC25A2, SLC25A20, SLC25A21, SLC25A23, SLC25A24, SLC25A25, SLC25A26, SLC25A27, SLC25A28, SLC25A29, SLC25A3, SLC25A30, SLC25A31, SLC25A32, SLC25A33, SLC25A34, SLC25A35, SLC25A36, SLC25A37,
SLC25A39, SLC25A4, SLC25A40, SLC25A42, SLC25A44, SLC25A46, SLC25A47, SLC25A48, SLC25A51, SLC26A4, SLC28A1, SLC29A1, SLC2A1, SLC2A2, SLC2A9, SLC30A6, SLC30A8, SLC40A1, SLC46A1, SLC4A2, SLC6A3, SLC6A4, SLCO1B3, SLCO2B1, SLIRP,
SMAD4, SMARCB1, SMDT1, SMIM29, SMN1, SMN2, SNAP23, SNAP25, SNCA, SND1, SNHG32, SNPH, SOCS3, SOD1, SOD2, SOD3, SOWAHA, SOX5, SP110, SPAG16, SPART, SPAST, SPATA31G1, SPATS2L, SPCS3,
SPG7, SPINK1, SPP1, SPR, SPRYD4, SPTAN1, SPTBN1, SPTLC2, SQOR, SQSTM1, SRD5A1, SRD5A2, SREBF1, SRSF2, SSB, SSBP1, ST18, ST3GAL5, STAC2, STAR, STARD3NL, STAT1, STAT3, STAT4, STAT5A,
STAT6, STOML2, STT3A, STX5, STX8, STXBP5L, SUCLA2, SUCLG1, SUCLG2, SUGCT, SULT1A1, SULT2A1, SULT2B1, SUOX, SUPV3L1, SURF1, SYNE1, TACC2, TACO1, TAMM41, TAOK1, TAP1, TAP2, TARBP2, TARDBP,
TARS2, TAS2R13, TAS2R20, TAS2R38, TATDN3, TBATA, TBC1D32, TCAIM, TCF7L2, TCIRG1, TCN1, TCN2, TCP11L1, TDP1, TDRKH, TEK, TERF2, TERT, TET2, TF, TFAM, TFAP4, TFB1M, TFB2M, TFDP2,
TFE3, TFRC, TGFB1, TGFB2, TGFB3, TGFBR1, TGFBR2, TGFBR3, TGFBRAP1, THAP1, THAP3, THBD, THBS1, THBS4, THEM4, THEM5, THG1L, THOC2, TIAM2, TIMCC, TIMCCP1, TIMM10, TIMM10B, TIMM17A, TIMM21,
TIMM22, TIMM44, TIMM8A, TIMM8B, TIMM9, TIMMDC1, TIMP1, TIMP2, TIMP3, TIMP4, TIRAP, TK2, TLE4, TLR1, TLR2, TLR3, TLR4, TLR5, TLR7, TLR8, TLR9, TM9SF2, TMED2, TMEM11, TMEM126A,
TMEM132C, TMEM143, TMEM14C, TMEM163, TMEM181, TMEM186, TMEM223, TMEM65, TMEM70, TMPO, TMPRSS6, TMTC1, TNF, TNFAIP1, TNFAIP3, TNFAIP6, TNFAIP8, TNFRSF10B, TNFRSF11A, TNFRSF11B, TNFRSF13B, TNFRSF14, TNFRSF1A, TNFRSF1B, TNFSF11,
TNFSF13B, TNFSF15, TNK1, TNNT2, TNPO3, TNRC6B, TNXB, TOMM20, TOMM22, TOMM34, TOMM40, TOMM40L, TOMM7, TOMM70, TOP1MT, TOPBP1, TOR1A, TOR2A, TP53, TP73, TPH1, TPM1, TPO, TPT1P8, TRAF1,
TRAF3IP2, TRAP1, TRAPPC1, TRAPPC8, TWNK, WHR1, ZBED11
